extracellular matrix (part 2 of 2)
Mus musculus, Gene Ontology annotations

A structure lying external to one or more cells, which provides structural support, biochemical or biomechanical cues for cells or tissues.

Identifier: GO:0031012
Synonyms: proteinaceous extracellular matrix
Parent terms: is a external encapsulating structure
Child terms with annotated genes: basement membrane (168); interstitial matrix (229); network-forming collagen trimer (9); specialized extracellular matrix (23); basement membrane/interstitial matrix interface (7)
Aspect: cellular component
Evidence codes: HDA high-throughput direct assay; IBA biological aspect of ancestor; IC inferred by curator; IDA direct assay; IEA electronic annotation; IMP mutant phenotype; IPI physical interaction; ISA sequence alignment; ISO sequence orthology; ISS sequence or structural similarity; NAS non-traceable author statement; TAS traceable author statement

Genes annotated directly, continued:
- Matn1: is active in, IBA | located in, NAS PMID:10660556; IDA PMID:11102754; NAS PMID:1600245
- Matn2: is active in, IBA | located in, IDA PMID:10224097; IDA PMID:11102754; HDA (part of colon) PMID:22159717; HDA (part of islet of Langerhans) PMID:28071719
- Matn3: is active in, IBA | located in, IDA PMID:10660556; NAS PMID:10660556; IDA PMID:11102754
- Matn4: is active in, IBA | located in, IDA PMID:11279097; HDA (part of lung) PMID:22159717
- Megf6: located in, HDA (part of islet of Langerhans) PMID:28071719
- Mepe: is active in, IBA | located in, ISO PMID:11414762
- Mfap1a: located in, HDA (part of islet of Langerhans) PMID:28071719
- Mfap1b: located in, HDA (part of islet of Langerhans) PMID:28071719
- Mfap2: located in, HDA (part of lung) PMID:22159717; HDA (part of islet of Langerhans) PMID:28071719; IEA
- Mfap4: is active in, IBA | located in, HDA (part of lung; part of colon) PMID:22159717; ISS; IEA; ISO
- Mfap5: located in, IDA (part of fibroblast) PMID:17099216; HDA (part of lung; part of colon) PMID:22159717; HDA (part of islet of Langerhans) PMID:28071719; IEA
- Mfge8: located in, HDA (part of lung) PMID:22159717
- Mmp11: located in, IC PMID:18622425; IEA; ISO PMID:18622425
- Mmp2: is active in, IEA; ISO | located in, IEA
- Mmp9: is active in, IEA; ISO | located in, HDA (part of lung) PMID:22159717; IEA; ISO
- Mmrn1: is active in, IBA | located in, HDA (part of lung) PMID:22159717; HDA (part of islet of Langerhans) PMID:28071719; ISO
- Mmrn2: is active in, TAS PMID:25745997; IBA | located in, HDA (part of lung) PMID:22159717; IEA; ISO
- Muc1: located in, HDA (part of islet of Langerhans) PMID:28071719
- Muc2: is active in, IBA | located in, IDA PMID:11352827; IDA (part of intestine mucosa) PMID:19411636; HDA (part of colon) PMID:22159717
- Muc4 (mucin 4): located in, HDA (part of islet of Langerhans) PMID:28071719
- Nav2: located in, IDA PMID:18757743
- Ndnf (neuron-derived neurotrophic factor): located in, IDA PMID:18757743
- Nepn: located in, IDA PMID:18757743
- Ngly1: located in, HDA (part of islet of Langerhans) PMID:28071719
- Nid1 (nidogen 1): located in, IDA (part of liver parenchyma) PMID:16618944; IDA (part of liver left lobe parenchyma) PMID:16618944; IDA (part of liver caudate lobe parenchyma) PMID:16618944; IDA (part of liver quadrate lobe parenchyma) PMID:16618944; 4 more
- Nid2: located in, IDA (part of liver parenchyma) PMID:16618944; IDA (part of liver left lobe parenchyma) PMID:16618944; IDA (part of liver caudate lobe parenchyma) PMID:16618944; IDA (part of liver quadrate lobe parenchyma) PMID:16618944; 2 more
- Npnt: located in, IDA PMID:11470831; IPI with Itga1 PMID:11470831; IDA PMID:11546798; IDA PMID:21335239; 1 more
- Ntn1: located in, HDA (part of lung) PMID:22159717
- Oc90: is active in, IBA | located in, IDA PMID:9892667
- Ogn: is active in, IBA | located in, HDA (part of lung; part of colon) PMID:22159717; HDA (part of islet of Langerhans) PMID:28071719
- Olfml2a: located in, IDA PMID:15836428; IDA PMID:18757743
- Olfml2b: located in, IDA PMID:15836428; IDA PMID:18757743
- Omd: located in, IDA PMID:14673660
- Optc: is active in, IBA | located in, IDA (part of eye) PMID:22159013; ISS; IEA; ISO
- Otog: is active in, IBA | located in, IDA PMID:9405633
- Otogl: is active in, IBA | located in, IDA PMID:31776257
- Papln: located in, HDA (part of lung; part of colon) PMID:22159717
- Pcolce2: located in, HDA (part of lung) PMID:22159717
- Pf4: located in, HDA (part of lung) PMID:22159717
- Phospho1: is active in, IBA | located in, IDA (part of bone) PMID:19874193; ISO PMID:16837257
- Plg: located in, HDA (part of lung) PMID:22159717; HDA (part of islet of Langerhans) PMID:28071719
- Plod1 (procollagen-lysine, 2-oxoglutarate 5-dioxygenase 1): is active in, IBA | located in, HDA (part of lung) PMID:22159717
- Plod3: is active in, IBA | located in, HDA (part of lung) PMID:22159717; IDA PMID:27435297; HDA (part of islet of Langerhans) PMID:28071719
- Plxdc2: located in, HDA (part of lung) PMID:22159717
- Plxna2: located in, HDA (part of islet of Langerhans) PMID:28071719
- Plxnb2 (plexin B2): located in, HDA (part of lung; part of colon) PMID:22159717; HDA (part of islet of Langerhans) PMID:28071719
- Podnl1: located in, IDA PMID:21672516
- Postn: is active in, IBA | located in, IDA PMID:10404027; IDA PMID:18450759; IDA (part of skeletal muscle) PMID:24563484; HDA (part of islet of Langerhans) PMID:28071719; 3 more
- Prelp (proline arginine-rich end leucine-rich repeat): located in, HDA (part of lung; part of colon) PMID:22159717; HDA (part of islet of Langerhans) PMID:28071719
- Prg2: located in, HDA (part of islet of Langerhans) PMID:28071719
- Prss1l: located in, HDA (part of islet of Langerhans) PMID:28071719
- Prss2: located in, HDA (part of islet of Langerhans) PMID:28071719
- Prss3: located in, HDA (part of islet of Langerhans) PMID:28071719
- Prss34: located in, IDA PMID:18757743
- Ptn: located in, TAS PMID:12093164
- Ptprz1: located in, IDA (adjacent to CNS neuron (sensu Vertebrata)) PMID:19141078; IDA PMID:12700241
- Ptx3 (pentraxin related gene): located in, IDA (part of cumulus oophorus) PMID:17675295
- Pxdn: located in, IDA PMID:19590037; HDA (part of lung; part of colon) PMID:22159717; HDA (part of islet of Langerhans) PMID:28071719; IEA; 1 more
- Pzp2: located in, HDA (part of lung; part of colon) PMID:22159717; HDA (part of islet of Langerhans) PMID:28071719
- Reg1: located in, HDA (part of islet of Langerhans) PMID:28071719
- Reg2 (regenerating islet-derived 2): located in, HDA (part of islet of Langerhans) PMID:28071719
- Reg3b (regenerating islet-derived 3 beta): located in, HDA (part of islet of Langerhans) PMID:28071719
- Reg3g: located in, HDA (part of islet of Langerhans) PMID:28071719
- Rell2 (RELT-like 2): located in, IDA PMID:18757743
- Reln: is active in, IBA | located in, TAS PMID:11900467; IDA (adjacent to endothelial cell of lymphatic vessel) PMID:22665518; HDA (part of islet of Langerhans) PMID:28071719
- S100a10: located in, HDA (part of islet of Langerhans) PMID:28071719
- S100a11: located in, HDA (part of colon) PMID:22159717; HDA (part of lung) PMID:22159717; HDA (part of islet of Langerhans) PMID:28071719
- S100a13: located in, HDA (part of lung) PMID:22159717
- S100a3: located in, HDA (part of islet of Langerhans) PMID:28071719
- S100a6: located in, HDA (part of islet of Langerhans) PMID:28071719
- Sema3c: located in, HDA (part of lung) PMID:22159717
- Sema6d: located in, HDA (part of islet of Langerhans) PMID:28071719
- Serac1: located in, IDA PMID:18757743
- Serpina1a: located in, HDA (part of lung) PMID:22159717; HDA (part of islet of Langerhans) PMID:28071719
- Serpina3k: located in, HDA (part of lung) PMID:22159717; HDA (part of islet of Langerhans) PMID:28071719
- Serpinb1a: located in, HDA (part of islet of Langerhans) PMID:28071719
- Serpinb6a (serine (or cysteine) peptidase inhibitor, clade B, member 6a): located in, HDA (part of islet of Langerhans) PMID:28071719
- Serpinc1: located in, HDA (part of lung) PMID:22159717
- Serpine1: located in, NAS PMID:1698787; ISO
- Serpinf2: located in, HDA (part of lung) PMID:22159717; HDA (part of islet of Langerhans) PMID:28071719
- Serping1: located in, HDA (part of lung) PMID:22159717
- Serpinh1: located in, HDA (part of colon) PMID:22159717; HDA (part of lung) PMID:22159717; HDA (part of islet of Langerhans) PMID:28071719
- Serpini2: located in, HDA (part of islet of Langerhans) PMID:28071719
- Sftpa1: located in, HDA (part of lung) PMID:22159717
- Sftpb (surfactant associated protein B): located in, HDA (part of lung) PMID:22159717
- Sftpd: located in, HDA (part of colon) PMID:22159717; HDA (part of lung) PMID:22159717
- Shh: located in, IDA (part of tooth) PMID:11476578
- Slit2: located in, HDA (part of islet of Langerhans) PMID:28071719
- Smoc2: located in, IDA PMID:18757743; IEA
- Sned1 (sushi, nidogen and EGF-like domains 1): located in, IDA PMID:33724335; IEA; ISO
- Sparc: is active in, IBA | located in, HDA (part of islet of Langerhans) PMID:28071719; IDA PMID:8906420
- Spock2: is active in, IBA | located in, HDA (part of islet of Langerhans) PMID:28071719
- Spon1: is active in, IBA | located in, HDA (part of lung) PMID:22159717
- Spon2: is active in, IBA | located in, IDA (part of macrophage) PMID:14691481
- Srpx2: located in, HDA (part of colon) PMID:22159717
- Ssc5d: is active in, IBA | located in, IDA PMID:21217009
- Sspo: is active in, IBA | located in, HDA (part of islet of Langerhans) PMID:28071719
- Svep1: located in, TAS PMID:28179430; IEA
- Tecta (tectorin alpha): is active in, IBA | located in, TAS PMID:11972037; IDA PMID:9079715
- Tectb: located in, TAS PMID:11972037; IDA PMID:9079715
- Tfip11: located in, IDA PMID:10806191
- Tgfb1: located in, IDA PMID:12208849; IDA PMID:18835815; IDA (part of lung) PMID:2209468; IDA PMID:9008713; 2 more
- Tgfb2: located in, ISS; IEA; ISO
- Tgfb3: located in, IDA PMID:10521784; ISO
- Tgfbi: is active in, IBA | located in, IDA PMID:12963107; HDA (part of lung; part of colon) PMID:22159717; HDA (part of islet of Langerhans) PMID:28071719
- Tgm2: located in, TAS PMID:11274171; HDA (part of colon) PMID:22159717; HDA (part of lung) PMID:22159717; HDA (part of islet of Langerhans) PMID:28071719; 2 more
- Tgm3: located in, HDA (part of colon) PMID:22159717
- Thbs1: is active in, IBA; ISO | located in, IDA PMID:18285447; HDA (part of lung) PMID:22159717; HDA (part of fibroblast) PMID:23658023; HDA (part of islet of Langerhans) PMID:28071719; 2 more
- Thbs2: is active in, IBA | located in, IDA (part of secondary palate) PMID:10669089
- Thbs4 (thrombospondin 4): is active in, IBA | located in, HDA (part of colon) PMID:22159717; IDA PMID:22362893
- Thsd4: is active in, IBA | located in, IDA (part of dermis) PMID:19940141; IDA (part of tail skeleton) PMID:19940141; IDA (part of aorta) PMID:19940141
- Timp1: is active in, IBA | located in, IDA PMID:12950084
- Tinagl1: located in, HDA (part of lung; part of colon) PMID:22159717; HDA (part of islet of Langerhans) PMID:28071719
- Tnc: located in, HDA (part of colon) PMID:22159717; HDA (part of fibroblast) PMID:23658023; IDA PMID:23658023; HDA (part of islet of Langerhans) PMID:28071719; 2 more
- Tnfrsf11b: located in, IDA PMID:9108485
- Tnn: is active in, IBA | located in, IDA PMID:14709716; IEA; ISO
- Tnr: is active in, IBA | located in, IDA (adjacent to CNS neuron (sensu Vertebrata)) PMID:19141078; IDA (part of optic nerve) PMID:7530142; IDA PMID:8244531
- Tnxb: is active in, IBA | located in, IDA (part of skeletal muscle) PMID:24563484; IDA PMID:7512972
- Try10: located in, HDA (part of islet of Langerhans) PMID:28071719
- Try4: located in, HDA (part of islet of Langerhans) PMID:28071719
- Tspan9: located in, IEA; ISO PMID:28032533
- Ucma: is active in, IBA | located in, IDA (part of cartilage) PMID:18156182; IDA PMID:17707622
- Vcan: located in, IDA PMID:14620382; HDA (part of lung; part of colon) PMID:22159717; ISO
- Vit: located in, IDA PMID:18757743; IEA
- Vtn: is active in, IBA; ISO | located in, IDA PMID:15728191; NAS PMID:1698787; HDA (part of lung; part of colon) PMID:22159717; HDA (part of islet of Langerhans) PMID:28071719; 2 more
- Vwa1: is active in, IDA PMID:23300779; IBA | located in, IDA (part of cartilage) PMID:16407285; IDA PMID:18757743; HDA (part of lung; part of colon) PMID:22159717; HDA (part of islet of Langerhans) PMID:28071719; 1 more
- Vwa5a: located in, HDA (part of lung; part of colon) PMID:22159717; HDA (part of islet of Langerhans) PMID:28071719
- Vwc2: located in, IDA PMID:18757743
- Vwf: is active in, IBA | located in, HDA (part of lung; part of colon) PMID:22159717; HDA (part of islet of Langerhans) PMID:28071719; ISS; ISO
- Wnt11 (WNT family member 11): located in, IDA PMID:8700530
- Wnt3 (WNT family member 3): located in, IDA PMID:8167409
- Wnt4: located in, IDA PMID:8167409
- Wnt5a: located in, IDA PMID:8167409
- Wnt5b: located in, IDA PMID:8167409
- Wnt6: located in, IDA PMID:8167409
- Wnt7a: located in, IDA PMID:8167409
- Zp1: located in, IDA PMID:11906903; IEA
- Zp2: located in, IDA PMID:11906903
- Zp3: located in, IDA PMID:11906903; IDA PMID:19052627; ISO

Genes annotated directly: located in, IEA; ISO (4):
Clic3 Serpine2 Sfrp1 Wnt2

Genes annotated directly: located in, IEA (23):
- Mmp7 (matrix metallopeptidase 7)
- Mmp25 (matrix metallopeptidase 25)
- Mmp12 (matrix metallopeptidase 12)
- Mmp14 (matrix metallopeptidase 14 (membrane-inserted))
- Mmp17 (matrix metallopeptidase 17)
- Mmp20 (matrix metallopeptidase 20 (enamelysin))
- Mmp16 (matrix metallopeptidase 16)
- Gpc3 (glypican 3)
- Mmp28 (matrix metallopeptidase 28 (epilysin))
- Mmp1b (matrix metallopeptidase 1b (interstitial collagenase))
- Mmp13 (matrix metallopeptidase 13)
- Gpc5 (glypican 5)
- Mmp8 (matrix metallopeptidase 8)
- Mmp3 (matrix metallopeptidase 3)
- Mmp24 (matrix metallopeptidase 24)
- Mmp15 (matrix metallopeptidase 15)
- Mmp27 (matrix metallopeptidase 27)
- Mmp10 (matrix metallopeptidase 10)
- Mmp21 (matrix metallopeptidase 21)
- Mmp19 (matrix metallopeptidase 19)
- Mmp23 (matrix metallopeptidase 23)
- Gp6 (glycoprotein 6 platelet)
- Vwa2 (von Willebrand factor A domain containing 2)

Genes annotated directly: is active in, IBA (50):
Adamts12, Adamts13, Adamts14, Adamts16, Adamts18, Adamts19, Adamts20, Adamts3, Adamts6, Adamtsl3, Angpt1, Angpt2, Angpt4, Angptl1, Angptl2, Angptl3, Angptl4, Angptl6, Angptl7, Ccn6, Col17a1, Col19a1, Col8a2, Col9a1, Creld1,
Creld2, Egfem1, Emilin3, Fcgbpl1, Fcna, Fcnb, Fgl1, Fgl2, Fibcd1, Frem3, Loxl3, Loxl4, Muc5ac, Muc5b, Muc6, Nyx, Plod2, Prg4, Scara3, Spock1, Thbs3, Timp2, Timp3, Timp4, Zan

Genes annotated directly: is active in, IBA | located in, IEA; ISO (4):
- Amelx (amelogenin, X-linked)
- Hpse2 (heparanase 2)
- Mgp (matrix Gla protein)
- Pcsk6 (proprotein convertase subtilisin/kexin type 6)

Genes annotated directly: located in, ISO (5):
Cilp, Col5a3, Cthrc1, F3, Sod3

Genes annotated directly: located in, ISO; IEA (5):
Bmp7 Calr Fmod Gh Hsp90aa1

Genes annotated directly: is active in, IBA | located in, ISO (4):
Chadl, Tgm4, Ahsg, Spock3

Genes annotated directly: is active in, IBA | located in, IEA (9):
Rarres2, Gpc6, Ccn5, Adamts5, Adamts15, Gpc2, Ccn4, Adamts8, Sparcl1

Complexes and other annotated entities (18):
- Matrilin-1 complex: located in, NAS PMID:1600245
- Collagen type XI trimer variant 1: located in, NAS PMID:17876790
- Matrilin-2 complex: located in, IDA PMID:10224097
- TGF-beta-3 complex: located in, ISS
- Matrilin-1 - Matrilin-3 complex: located in, NAS PMID:10660556
- Collagen type X trimer: located in, NAS PMID:17876790
- Matrilin-4 complex: located in, IDA PMID:11279097
- Tenascin-C complex: located in, IDA PMID:23658023
- Collagen type XI trimer variant 2: located in, NAS PMID:17876790
- EMILIN-1 complex: located in, NAS PMID:22566882
- TGF-beta-2 complex: located in, ISS
- Vitronectin-PAI-1 complex: located in, NAS PMID:1698787
- Tenascin-X complex: located in, NAS PMID:25793578
- EMILIN-2 complex: located in, NAS PMID:22566882
- Tenascin-R complex: located in, IDA PMID:8244531
- Tenascin-W complex: located in, IDA PMID:14709716
- Matrilin-3 complex: located in, IDA PMID:10660556
- Collagen type XI trimer variant 3: located in, NAS PMID:17876790

Further genes annotated to more specific terms (111):
- Ache (acetylcholinesterase)
- Acta2 (actin alpha 2, smooth muscle, aorta)
- Adipoq (adiponectin, C1Q and collagen domain containing)
- Aebp1 (AE binding protein 1)
- Alb (albumin)
- Ang (angiogenin, ribonuclease, RNase A family, 5)
- Ang2 (angiogenin, ribonuclease A family, member 2)
- Ang3 (angiogenin, ribonuclease A family, member 3)
- Ang4 (angiogenin, ribonuclease A family, member 4)
- Ang5 (angiogenin, ribonuclease A family, member 5)
- Ang6 (angiogenin, ribonuclease A family, member 6)
- Bglap (bone gamma carboxyglutamate protein)
- Bsph1 (binder of sperm protein homolog 1)
- Cask (calcium/calmodulin dependent serine protein kinase)
- Cd151 (CD151 antigen)
- Cdcp2 (CUB domain containing protein 2)
- Cfdp1 (craniofacial development protein 1)
- Chad (chondroadherin)
- Cilp2 (cartilage intermediate layer protein 2)
- Col20a1 (collagen, type XX, alpha 1)
- Crim1 (cysteine rich transmembrane BMP regulator 1)
- Dag1 (dystroglycan 1)
- Dlg1 (discs large MAGUK scaffold protein 1)
- Edil3 (EGF-like repeats and discoidin I-like domains 3)
- Efna5 (ephrin A5)
- Entpd1 (ectonucleoside triphosphate diphosphohydrolase 1)
- Entpd2 (ectonucleoside triphosphate diphosphohydrolase 2)
- Fgf9 (fibroblast growth factor 9)
- Fndc1 (fibronectin type III domain containing 1)
- Fndc7 (fibronectin type III domain containing 7)
- Fndc8 (fibronectin type III domain containing 8)
- Gas6 (growth arrest specific 6)
- Gldn (gliomedin)
- Gsto1 (glutathione S-transferase omega 1)
- Hapln3 (hyaluronan and proteoglycan link protein 3)
- Hapln4 (hyaluronan and proteoglycan link protein 4)
- Ibsp (integrin binding sialoprotein)
- Igf1 (insulin-like growth factor 1)
- Igfals (insulin-like growth factor binding protein, acid labile subunit)
- Igfbp1 (insulin-like growth factor binding protein 1)
- Igfbp2 (insulin-like growth factor binding protein 2)
- Igfbp3 (insulin-like growth factor binding protein 3)
- Igfbp4 (insulin-like growth factor binding protein 4)
- Igfbp5 (insulin-like growth factor binding protein 5)
- Igfbpl1 (insulin-like growth factor binding protein-like 1)
- Igsf10 (immunoglobulin superfamily, member 10)
- Impg1 (interphotoreceptor matrix proteoglycan 1)
- Itga6 (integrin alpha 6)
- Itgb1 (integrin beta 1 (fibronectin receptor beta))
- Itgb4 (integrin beta 4)
- Kcp (kielin/chordin-like protein)
- Kera (keratocan)
- Lad1 (ladinin)
- Lamc3 (laminin gamma 3)
- Lgi1 (leucine-rich repeat LGI family, member 1)
- Lgi2 (leucine-rich repeat LGI family, member 2)
- Lgi3 (leucine-rich repeat LGI family, member 3)
- Lgi4 (leucine-rich repeat LGI family, member 4)
- Megf11 (multiple EGF-like-domains 11)
- Megf9 (multiple EGF-like-domains 9)
- Mfap3 (microfibrillar-associated protein 3)
- Ncan (neurocan)
- Nell1 (NEL-like 1)
- Nell2 (NEL-like 2)
- Nphs1 (nephrosis 1, nephrin)
- Ntn3 (netrin 3)
- Ntn4 (netrin 4)
- Ntn5 (netrin 5)
- Ntng1 (netrin G1)
- Ntng2 (netrin G2)
- Oit3 (oncoprotein induced transcript 3)
- Otol1 (otolin 1)
- Ovgp1 (oviductal glycoprotein 1)
- P3h1 (prolyl 3-hydroxylase 1)
- P3h2 (prolyl 3-hydroxylase 2)
- Pcolce (procollagen C-endopeptidase enhancer protein)
- Pmp22 (peripheral myelin protein 22)
- Podn (podocan)
- Rbp3 (retinol binding protein 3, interstitial)
- Rpsa (ribosomal protein SA)
- Rspo1 (R-spondin 1)
- Rspo2 (R-spondin 2)
- Rspo3 (R-spondin 3)
- Rspo4 (R-spondin 4)
- Rtbdn (retbindin)
- Runx1 (runt related transcription factor 1)
- Sbspon (somatomedin B and thrombospondin, type 1 domain containing)
- Serpinf1 (serine (or cysteine) peptidase inhibitor, clade F, member 1)
- Sgpp1 (sphingosine-1-phosphate phosphatase 1)
- Slit1 (slit guidance ligand 1)
- Slit3 (slit guidance ligand 3)
- Smc3 (structural maintenance of chromosomes 3)
- Smoc1 (SPARC related modular calcium binding 1)
- Spn (sialophorin)
- Spp1 (secreted phosphoprotein 1)
- Srpx (sushi-repeat-containing protein)
- Tinag (tubulointerstitial nephritis antigen)
- Tnfaip6 (tumor necrosis factor alpha induced protein 6)
- Trf (transferrin)
- Tsku (tsukushi, small leucine rich proteoglycan)
- Tspear (thrombospondin type laminin G domain and EAR repeats)
- Ush2a (usherin)
- Vegfa (vascular endothelial growth factor A)
- Vwa3a (von Willebrand factor A domain containing 3A)
- Vwa3b (von Willebrand factor A domain containing 3B)
- Vwa5b1 (von Willebrand factor A domain containing 5B1)
- Vwa5b2 (von Willebrand factor A domain containing 5B2)
- Vwa7 (von Willebrand factor A domain containing 7)
- Vwce (von Willebrand factor C and EGF domains)
- Vwde (von Willebrand factor D and EGF domains)
- Zpld1 (zona pellucida like domain containing 1)
